# regulation of adenylate cyclase-inhibiting adrenergic receptor signaling pathway involved in heart process (GO:0140193)

Organism: Rattus norvegicus
Source: miEAA, GO Annotations mature

microRNAs (1):
- rno-miR-30e-5p
